# mucosa (part 1 of 2)

Organism: Homo sapiens
Source: Harmonizome dataset TISSUES Text-mining Tissue Protein Expression Evidence Scores
Set type: tissue
Association: protein-tissue associations from automated text-mining of biomedical literature
Measurement: association by text-mining

A membrane lining all body passages that communicate with the air, such as the respiratory and alimentary tracts, and having cells and associated glands that secrete mucus. (BRENDA Tissue and Enzyme Source Ontology, BTO_0000886)

Genes (4484):
CD79A, GAST, ATP4A, ATP12A, TP53, CD4, MUC5B, PGR, LCT, MUC2, ESR1, SST, PTGS2, PCNA, IL1B, TAC1, PAEP, MLH1, MPO, DNAH8, TNF, ALPP, ALPG, ALPL, CDH1,
CBLIF, HRH2, TFF2, CFTR, TGFB1, KRT14, ALB, EGFR, CXCL8, CALCA, TFF3, PTEN, MSH2, DSG3, VIP, CCK, LTF, KRT7, MUC1, CDKN2A, IGFBP1, ODC1, MUC6, SI, KRAS,
CHGA, MADCAM1, PIGR, GRP, GCG, CDX2, HRAS, MMP9, PGF, LYZ, NRAS, SOD2, TLR4, GNRH1, INS, FN1, HDC, KRT5, MMP2, KRT20, ICAM1, TFF1, NCAM1, CD68, HOXA10,
DSG1, IVL, IGF1, CCND1, IL6, NPS, PYY, CD44, GHRL, NOD2, OCLN, TLR2, PTCH1, IL10, OXTR, FOXP3, RNASE3, CASP3, CD34, PTGS1, SLPI, BAX, MUC4, SCGB1A1, ESR2,
ERBB2, LAP3, ITGAE, IL4, MKI67, COL7A1, CCR5, CAT, DCXR, FGF7, COL17A1, VEGFA, TIMP1, ACP3, CCKBR, MSH6, KRT8, PRL, MMP7, ENO2, NPY, CLDN7, IL5, CSF2, FLG,
MMP1, BPIFA1, KRT13, CLDN1, TJP1, MUC3A, KRT4, AKT1, CD3E, ANPEP, CSN1S1, TLR5, TSPO, IL1A, ALPI, NTS, CLDN4, KNG1, PGC, PMS2, MLN, PPY, AMACR, DNTT, GSTA1,
TNC, IL11, GSTA3, GSTA4, FGF2, PLA2G1B, GSTA2, PLG, RB1, CD86, HLA-G, KRT10, GPX1, FTH1, MMP3, FASLG, FTL, FOS, GPX4, GPX5, STAT3, CD209, CMA1, HLA-C, HSD17B1P1,
DEFB4A, PTGER4, LGR5, IL2, IL17A, TF, CLCA1, TMPRSS15, TIMP2, HSPA4, APOLD1, VCAM1, CCL20, HBEGF, LEP, CTNNB1, NOTCH1, HBA2, ACTG1, TSLP, AR, JUN, CSH1, ACTB, MIB1,
EZR, LGALS1, CCL2, HBA1, CRP, BIRC5, UNK, CSH2, SYP, TRPV1, MUC7, PLAU, BCL2, DECR1, SHH, CALM1, PTGES, CALM3, CALM2, TREH, SELL, TGM2, FLT1, PDPN, AREG,
MYD88, GOT2, TERT, DMBT1, ELANE, PTGDS, CALB2, KRT18, PIK3CA, KRT16, AKR1C3, GLB1, IL13, TGFB2, CLDN3, GAPDH, DPP4, TLR3, PRF1, CXCL10, MET, CTSD, NOS3, IGFBP3, SHBG,
JAZF1, CDKN1A, CD69, CCKAR, F8, RUNX3, IL22, MTOR, CCR6, DEFB1, TLR9, KRT1, MGAM, DEFA5, VWF, TACR1, CCL25, F2RL1, NOD1, RGMA, PGA3, PGA4, STAT6, GKN1, ITGA4,
SERPING1, F3, KRT15, CD40, ITGAM, RET, TIMP3, ABCB1, GJA1, CDX1, B3GAT1, CD80, SDC1, ADSL, CAMP, IFNA1, TBX21, CA2, HLA-B, LORICRIN, CCL3, GLP2R, S100A9, HTR3A, TYMP,
HSPD1, CALB1, GSTP1, MME, CTSE, FGFR2, TGFB3, POMC, FHIT, TGFBR2, SLC2A1, PPARG, CD19, CCR3, DSP, IGF2, NOS2, GUSB, GAL, CNGA2, CXCR3, EDN1, GKN2, ACHE, CCL11,
CEACAM1, LGALS7, ADCY2, GATA3, CYP1A1, APC, MUC16, SRC, HRH1, HIF1A, HPGD, GUCY2C, TMTC1, HOXA11, SPP1, CTSB, VEGFC, IL1RN, ARID1A, AQP3, GZMB, SELE, LTB, AQP5, PCLAF,
C3, SMO, NGF, ITGA6, BPI, SLC26A3, CD5, ELP1, KIT, KRT19, GP5, STAT1, NELFCD, LGALS3, GLI1, NR3C1, IL15, GGT1, FCGRT, MMP26, HSD17B2, VDR, ACE, EPCAM, KRT3,
CXCL1, CHAT, RDH11, BCL2L1, GIP, HLA-A, ATP11A, TFRC, SDF4, MDM2, NPR1, FGF1, ADM, STOM, DSG2, OTP, TYMS, ABCG2, CRH, BIRC3, CCR7, S100G, HPGDS, MIF, IGF1R,
ERBB3, TNFRSF1A, RNASEH2A, ANXA5, TG, KLK3, NFKBIA, MSH3, CYP3A4, CXCL12, MMP14, UGT1A10, KITLG, CDK4, MUC13, SERPINC1, CCL17, HMOX1, CHRFAM7A, MMP8, SMAD4, SUZ12, GLS, CCL5, CD55,
THY1, CYP2B6, GLS2, GNAT3, CXCL9, SLC2A2, UGT1A8, P2RY2, S100A8, CXCR1, F2R, ITGB1, CD40LG, F2, TLR1, SERPINE1, CEACAM6, PIGA, CTLA4, CNGA4, LEPR, RAG2, CASP8, KRT17, CDKN1B,
FST, CCL13, KLF4, MALT1, FUT4, HPR, HTRA1, TRAC, IL18, ANXA1, CARD17P, SULT1E1, SFTPD, KCNQ1, TRO, UGT1A7, HSD17B6, IGHV1-2, B2M, PTPRC, KDR, IDO1, ERVW-1, TLR7, UGT1A9,
CD83, NKX2-1, CTSS, MNX1, NGFR, CXCL5, IGFBP2, ADH7, TH, PAPPA, ITGB7, GJB2, UGT1A4, UGT1A5, UGT1A1, PIP, HLA-DRB1, EBAG9, FUT2, NT5E, CYP2A6, BSG, AQP4, SPDEF, NCR1,
KLF9, PPIG, DCLK1, AFP, CYP1B1, DNMT3B, PRTN3, TRH, ITGB4, GSR, HMGA2, ASCL1, LAMB3, ADA, ANGPT2, IL2RA, SFRP1, SERPINB1, RASSF1, CALD1, KLRD1, EDNRA, UGT1A3, DKK1, SLC26A6,
CXCR2, IFI30, EPX, AICDA, CYP2A13, SEMA5A, TNS1, UCN, PARP1, AVP, MYC, CD9, SFN, DNMT1, LAMB2, MLANA, PROK1, PLAT, GSTM1, ERBB4, HP, MMP13, SPRR3, SMAD2, ABO,
ENPP7, PNLIP, ARSH, ITGB3, CYP2E1, TNFRSF1B, DAPK1, GPX2, CDK2, ECM1, DPYD, G6PD, SOCS3, CLDN18, HPSE, HSD11B2, REEP5, BMP4, ATG16L1, STC1, INHA, MCM7, BMI1, DKC1, CCL4,
TAP1, NOS1, GYPC, HNF4A, CD46, ITGA2, DCN, A4GNT, SLC18A2, CD38, BRCA1, BBS2, AHR, HSP90AA1, CDH2, TACR2, CTSL, WT1, GNRH2, FERMT1, ANXA2, SELP, MAPK3, SMUG1, PDGFRA,
IL23A, DEFB103B, CD82, RBP1, ANO1, DSC2, ISG15, CXCL2, DSC3, DEFA6, RAG1, CA9, ALOX5, WNT7A, SFRP4, TXN, CA7, MMP11, ICAM3, SPRR1B, AQP8, STX2, IL1R1, AMY2A, CSF1,
FOXJ1, MED28, FGFR1, RORC, CYP19A1, PTH, CDH3, S100A6, LOX, LPO, KLK1, REG3G, MCAM, MUC17, CLEC2B, LBP, HLA-E, TPH1, S100A7, EIF2AK3, IHH, PRLR, PLA2G2A, CLCA2, TNFSF13B,
PTPN11, JUP, AGR2, WNT5A, MIR21, STATH, IRF1, MEN1, MMP10, SPINK1, SOX2, HSD17B1, CD276, BCL10, ITGAL, ST8SIA2, GAP43, SLC6A4, PTAFR, HSD3B1, RETNLB, IFNG, DEFB103A, ANGPT1, IRF6,
PROM1, BCHE, SLC11A2, PPL, PSG9, ITGB2, CCL28, PKM, TGM1, PHF13, CTSG, GGT2P, IL1R2, TRPM5, GGH, CD163, CEL, GHSR, GFAP, SERPINH1, ATAD2, CNGB1, AKR1C1, CD1D, TTR,
GOT1, LY96, ALDH2, KLRB1, PRNP, OLFM4, AQP1, JAG1, FOXO1, PMS1, WIF1, SEBOX, NES, GP6, CASR, SLC35A2, BPIFA2, TROAP, SKAP2, SLCO2A1, CD24, EDN3, DUOX2, CA6, CD36,
NID1, ACKR1, CCL7, ADCYAP1, FABP6, PDYN, KCNE2, ELAVL3, CXCL11, PTHLH, MCM2, MIR145, RAC1, SPARC, PTGIR, ANKK1, CSF1R, LEFTY2, LIFR, THBS1, HPD, CCR2, MYLK, KLRC1, DNM2,
KLF5, MUC19, LCN2, SERPINB2, CASP9, GSTT4, SCARB1, GSTT1, HFE, CDKN1C, S100A12, CRHR1, MCM8, CX3CR1, CBS, PIDD1, GPER1, LTBR, MFGE8, FGF10, PTGDR2, SMAD3, MSN, CCNB1, TLR6,
CCL21, POR, FOXA2, MGP, IGFBP5, IL9, SMAD7, RAC3, TGFBR1, ANOS1, S100P, AIRE, BMP2, FSCN1, TIA1, ALDH3A1, B4GALNT2, APOB, TP63, SCARB2, SERPINA6, RIGI, TRPA1, HSPG2, KRT12,
HBD, ZEB1, ISG20, NUTM2A, APOA1, PYGB, PYGL, REG3A, CYLD, BTC, GNLY, TNFSF10, CXCL13, GNRHR, S100A4, CRABP2, HBB, PYGM, ANO2, CYP27B1, CYP1A2, TGFA, CCL24, LY75, VCL,
FSCN3, DES, HSP90B1, SOX9, STAT4, G6PC1, CCN2, GLI2, STS, CST4, CCL22, HMGCR, ATOH1, MMUT, EGR1, CCR1, H3-3B, H3-3A, MMP12, IGFBP6, CLEC2A, EPM2A, ECE1, LTA, ENO1,
FSCN2, H3-7, KLRK1, REG4, CAV1, CD59, NR1H4, RAB3D, SLC15A1, CSTA, ITGA3, SLC18A3, CD22, CD1C, STK11, IL11RA, NOX1, EPHB2, CLCA4, NQO1, WFDC2, CHFR, MICA, ABCC3, L1CAM,
NLRP3, SLC25A16, HSD11B1, CLEC3A, TLR8, CTSC, NR1I2, EBF1, PTGES2, PKP1, MIR31, GHR, NF1, HMGB1, CHRM3, HK1, RBP2, XIAP, NFKB1, SCN10A, SPINT1, CCL8, PTGER2, SERPINA1, ENPEP,
HNMT, HLA-DQA1, SFRP2, C5AR1, HGFAC, S100A2, OVGP1, MRC1, GANAB, PAX2, PI3, CA3, A1BG, MTHFR, RARB, GDNF, PAX8, MAPK8, KLK7, PLA2G4A, LAMC2, CALCOCO2, SLC60A2, EREG, PGRMC1,
CCND3, PTGES3, S100A11, KCNN4, RNASE7, JAK2, ESAM, MX1, CLEC10A, CADM1, DLL1, CYP2D6, INSR, ITGB6, EPGN, ZHX2, PPARA, PER2, GSTM2, RDX, GUCA2B, CYSLTR2, GP2, MUC20, CARD9,
CYP2C19, CCNE1, NME2, CXCL14, CD27, ABCC2, CP, MAPK14, RXFP1, GSK3B, CTBS, DKK3, NME1-NME2, CREB1, NAGK, DCC, TPM1, ACADS, CYP2D7, XDH, COX5A, SERPINA4, COMT, KLRG1, B3GAT2,
FABP2, SLC6A7, SP1, THBD, NEUROG1, PPP2R1A, ASCL2, CCL19, CLDN11, E2F4, LCK, MSI1, HGF, REN, CISH, ETS1, DNMT3A, CNR1, DEFB104B, CXCR4, HDAC9, HAMP, RARS1, BGN, ANXA4,
ITGB8, PGLYRP1, RELA, NOTCH2NLA, TMEFF2, TICAM2, PAX6, KRT2, CLCN3, FFAR2, IL3, LGALS7B, NRP1, VIPR1, SCGB3A1, BNC1, CLDN15, NOG, NONO, BDNF, H2AX, FCGBP, HSPA1A, FPR2, CRLF2,
CDC42, EDNRB, ACVRL1, HSPA8, CCL26, FOXP2, IFNA2, IGHA1, TCN1, GET4, SFRP5, RAB25, SSTR2, FZD6, SDC2, AMD1, SLC5A8, NOTCH2, RIC8B, MOGAT2, STX1B, SULT2A1, LPA, IL33, LYVE1,
TYR, GANC, MGMT, CR1, CD7, FZD5, CHIA, ALLC, TRPC7, HSPB7, XPA, MOGAT3, IL21, NMU, KRT34, ITLN2, TACR3, CD63, MSMB, IL32, TBX1, AXIN2, GJB5, TCHH, APOE,
IL22RA1, SLC22A20P, IRGM, NHERF1, AQP10, BRCA2, ADIPOR1, SLC1A5, CALR, POLE, EZH2, IFITM1, GJB6, DSC1, SERPIND1, HEPH, TAGLN, NCOA2, CGB3, TGM3, DLL4, CGB8, CA1, MIR203A, LALBA,
LGALS9, SLC6A19, YWHAE, TJP2, MSX1, MAML2, CCL14, PTPN3, ADIPOR2, FASN, HAND1, PPARD, ADCY3, ANG, HDAC2, LGALS4, RPSA, CRIP1, HAS1, BRS3, SLC16A1, MAP9, EMX2, MMD, EDA,
NOTCH4, TBK1, SAA1, DLK1, JAG2, C1GALT1, LTC4S, DBH, NPPA, TRPM8, MGAT5, IL7R, MOGAT1, CTRL, EIF4EBP1, PDE4A, KLHL27, PLA2G10, UGT2A1, MBOAT4, DCT, LARS1, MEAF6, NUTM2B, PTGFR,
FOLR1, SLC2A5, ZNF135, LEF1, ENG, AKR1B1, WNT3A, IDH2, CBR1, FABP1, LNPEP, CYP4B1, IRF2, NAPSA, CCN1, NECTIN1, RSAD2, APOA4, A4GALT, TPO, SULT1A1, ATM, ATP4B, LPAR3, UBA52,
CHPF, OCM2, PRRC2A, CDH13, TRPV6, NFE2L2, EIF4E, MUC12, CD58, CRHR2, SKP2, OCM, VIL1, EPHA2, GPX3, PER1, TK1, VCAN, SLC26A7, EPHX1, PXN, IGF2BP3, STX1A, SERPINB6, SPG7,
NMB, KCNE3, ARHGEF12, KRT9, ELF3, WNT2, RAB11A, DBI, CD207, DUOX1, LPAR2, LUM, PHB1, EZHIP, ALK, TOLLIP, MRAP, SLC10A2, TNFRSF14, TNFSF15, SLC9A3, CCND2, GPR162, FLT4, IL18BP,
TRAF6, ARHGEF1, BGLAP, SLC5A1, PHB2, TAS2R38, ZC3H7B, GDF15, CDK6, PTCH2, CPA3, TST, IRF4, IFNB1, SFTPA1, SLC17A5, MIR137, EHF, NUP88, PROKR1, FGFR3, ELAVL1, ST3GAL4, HNF1B, BIRC7,
MDH2, NR5A1, NEUROG3, COL18A1, SRY, KRT86, F11R, MLNR, CA12, PTGER3, GATA5, NFIC, HDAC1, PFKM, MTDH, NFIX, PKLR, EVPL, MTA1, CETN2, ACSL5, ADAM17, RNASE2, REG1A, GNA11,
MDH1, CDSN, NLRP6, UPK3A, VIM, PPIA, TWIST1, SRPX2, CFB, ADH1A, GAD2, HLA-DQB1, SSTR1, MSX2, CGB5, CD6, ITGAV, BCL6, RETN, NEUROD1, ID2, ST14, MDK, FFAR4, ROBO1,
TOP1, HRH4, GLI3, CHST4, EYA4, ALDH1A1, FGF9, ESRRA, CLDN5, SLC7A5, GML, ITGA5, STING1, PTPN12, ADRB2, AKT2, FBXW7, HES5, HHIP, GRPR, GHRH, AQP7, LTB4R, NCOA1, NTF3,
KRT6A, HSF1, MS4A2, NAAA, EPHB3, GATA6, TERF1, FOXA1, IPO13, SFT2D3, TAAR2, ILK, KRT81, SLC4A4, FOLH1, GCDH, KRT33A, CNN1, PTPRD, MBTD1, IAPP, GCNT3, NLRC4, PDCD1, RUNX1,
SOAT1, HOXA9, ASAH2, ACTA1, SLC3A1, BPIFB4, AGAP2, FSTL3, DICER1, PAOX, ADH5, NUCB2, SP3, RER1, SIGIRR, PER3, TCF4, CGB7, HLA-DQA2, F7, NFKBIB, SAA2, AQP2, PDGFB, MMP19,
KAT5, LIF, BST2, CCL4L2, SIRPA, TFPI2, P2RY6, KLF10, FRY, ZIK1, LRP5, NOTCH3, NANOG, P2RX7, FGF4, GUCY2D, LAMP1, IL17C, CX3CL1, NOCT, NR3C2, HRH3, APOBEC3G, CDAN1, CCL4L1,
LDLR, UCN2, BHLHA15, GJB1, ARPP21, PDLIM7, PHF1, MARVELD2, FLT3, GH1, AGTR1, ACO2, ISX, EIF3A, AURKA, AMFR, WDFY2, IL12B, MIR192, EXOSC10, IKBKG, B3GALNT1, CDH17, BCOR, CAPN9,
HNF1A, SOAT2, SSTR3, PRRC2C, USP18, P2RX2, BPIFB3, ICAM2, SELENOS, BYSL, CALCRL, GATA4, ACVR2A, FOXA3, NFIA, TFPI, HSPA5, CCL27, CDC25B, MIR146A, IL7, LGMN, ITGA9, EPOR, NR2F2,
MLX, SLC5A11, NUMB, MECOM, CBL, FBLN1, TRIM37, AMBP, CYBRD1, DHX9, PGLYRP2, ADH1B, NRTN, P4HTM, GCNT4, ROBO2, MMP25, PCYT1A, CLDN2, TIMP4, XBP1, SCNN1B, MARCKS, PAX9, MEP1B,
LGALS3BP, HMOX2, SERPINA5, IKBKB, FOLR2, GPBAR1, ATP2B1, CYP2F1, CXCL17, FURIN, MPIG6B, SEMA3A, CHI3L1, CAPN8, SPHK1, SULT1A4, SPINK4, FAM3C, CTSA, TINF2, IL18R1, IARS1, SRGN, LGALS2, RSPO1,
PDGFRB, STOML2, MC1R, MAOA, CXCR5, GSN, GLUL, P2RX3, MAPK1, ZNF423, FZD1, UBD, TCN2, NFIB, RIPK2, HAS2, ENPP2, CD81, F12, IFNA17, GCNT1, REL, OTC, B4GALT6, KEAP1,
C4BPA, KLKB1, CLPS, FAAH, CXCL6, FAU, MYH11, CCR8, CASD1, CHRNA4, MTTP, F5, IL16, MGAT4C, AAAS, HTR4, DNAI1, BAG1, WNT1, CA10, HAND2, RPL29, FOSL1, CTNND1, MBL2,
APOD, FGF20, CLDN10, CWH43, SCGB2A1, CEACAM7, CNGA3, PLA2G7, AZGP1, MITF, CLEC4C, IL6ST, DNASE1, NDRG1, SH3GLB1, EMP2, IRF3, AMHR2, RNPEP, IFNGR1, LYN, DAP, WNT11, GPR119, ALDH1A3,
STX3, UGT1A6, WNT16, SLC40A1, JUND, OAT, STOX1, SLC39A4, ALYREF, TES, BEST2, CTSH, CIP2A, SGPL1, VSIG1, ESRRG, CYB5A, MLH3, FLNA, FANCB, IL10RA, CHGB, NCOR1, NCOA3, PPP1R14A,
PDCD4, CILK1, PPP1R17, PEPD, GNA15, AGT, SLC6A14, ETV5, LATS1, IFNAR2, DEFB105B, CDIPT, SLC5A7, HS3ST2, PEBP1, PROS1, FOXO4, LCN1, ZFYVE9, SLC7A2, CD160, MED12, C1R, ALOX15B, TAS2R3,
DKK2, ITGA1, MUC15, YME1L1, LRP6, IFITM3, SMCP, TBXA2R, P4HB, FCGR1A, CD151, MBD4, CSF3, DIP2B, LRP2, MCM5, DDIT3, ERCC1, IGFBP7, IL4R, GRN, CPM, CCL18, TBXAS1, SFTPC,
HMBS, MAEA, SUFU, IL17RE, CEACAM5, MTR, CDH11, NRP2, AKR1C2, PIGF, SERPINE2, SOX17, NFIL3, CYSLTR1, WAPL, ATF3, AOC3, CDH5, EPHA1, OR1G1, PIGM, FPR1, SERBP1, PFN2, ACSS2,
WNT10B, ERCC5, PNP, PGM1, BCL2L11, CD1A, PRDX1, CLC, ITIH2, KIRREL2, PSMC6, MAGEA1, TUBA1A, CD109, IDH3G, SOCS2, C1QBP, MYCL, PGLYRP4, SERPINB5, STYK1, BMP7, NOXO1, MYO5B, CYP20A1,
HYAL2, INHBA, MAPT, PINX1, ADGRG4, PLCG1, ID4, KNL1, PDE5A, CD33, DSG4, NAA50, PHLDA2, PRKN, SCG5, POMP, MBP, NODAL, CYP24A1, EPO, STAR, SSTR5, HSH2D, CASP5, CPS1,
ST3GAL6, BMPR1A, AMELX, CTTN, LCA10, MIR215, MIR183, TEF, CLU, SELENBP1, PSCA, IGF2R, HADHA, OPRM1, FUT3, SLC26A9, GJB3, TREM1, EPHB4, IRAK1, DHRS2, APLP2, DDC, PNMA2, THEMIS2,
PKP3, CAV2, IDH3A, LPAR1, COL14A1, UBE3A, MICU3, REG1B, HOXD9, ADHFE1, KIR2DL1, MAP2, IL6R, CRYZ, SPTA1, ARG1, NDUFB11, PHYH, ITIH3, LAMP3, LDHA, CASP10, PLA2G6, WNT3, DLX5,
HEXB, SDCBP2, CLEC4M, APP, GNGT2, MEP1A, CD70, PGM3, TSC2, SERPINF2, CHEK1, DEK, HEATR6, ABCC4, LVRN, ACKR5, POSTN, LHCGR, UGT2B7, BECN1, AIFM1, AMELY, ASPH, APAF1, BIRC2,
TGFBI, GAA, CACNA1G, NLE1, TJP3, MECP2, KCNMA1, NKX2-3, FADD, PRKDC, APOH, SLC5A2, GBP1, ITIH1, EPHX3, FCER2, SLC4A2, RALA, GNAQ, CHRNB1, TP73, ASIC3, BTNL2, IDH3B, USF2,
IGIP, SPRR1A, CSHL1, SAT1, HSF4, KISS1, SPTB, CRHBP, FZD7, CA14, FPR3, CSN2, AHSG, OR6C1, PLCB2, TMIGD1, KDM1A, UPK2, TAC3, RARA, FGG, C1S, IRF7, VEGFB, VANGL1,
PIK3R1, CAPS, CEMIP, OGDH, KIF22, DYNLRB1, SH3BP5, STMN1, BPIFB1, FEN1, KHK, USP22, ERRFI1, SMPD1, ARHGEF16, TNFRSF11B, SULT2B1, CREBBP, AGER, TIE1, IFIT1, SKP1, YWHAZ, AP1M2, OR6X1,
WIPF2, MIR17, C2CD4B, TFAP2A, HIC1, GSTT2, UMPS, IQGAP1, ADAM10, RFC2, IFT122, PCDH11Y, TFG, SLC7A8, F9, KLK4, CSTB, CLDN8, LAMA3, ARHGDIB, S100A14, EFNA1, NIN, S100A10, CUBN,
KLRC2, CTSZ, KLK11, GALNT18, MMP16, PRDX5, POU2F3, RHCG, IL2RG, KLK6, GLP1R, FOXP1, NTSR1, IL17RB, GSTT2B, DLG5, WDR91, HS3ST6, TMEM80, OLFM1, CASP14, CST3, SPATS2, RECK, TNFRSF18,
SSTR4, GGTLC1, GDF11, LPL, ALOX12, GZMA, NDUFS4, TOX, SCGB2A2, CARTPT, APLNR, ASAP3, PAPPA2, TMCC2, HCRTR1, ADAMTS1, GRIK4, CDK1, FLNC, PCDH11X, PROK2, CD74, LYPD3, OGG1, MYLK3,
UNC5CL, CYP2C9, CTSW, FEZF1, EPB41, CD99, RPS29, PYCARD, AK2, SORD, SEPTIN9, SFTPA2, HELZ, MGLL, KLK10, BUB1, ING1, ZEB2, SEMA3F, S100A1, FKBP4, SCGB1C1, MCOLN1, TAS1R3, PLK1,
PIBF1, KIR3DL3, EFNB1, CSK, EBI3, WAS, HEY1, ESRRB, HSPE1, EWSR1, U2SURP, SELPLG, GCM1, CYGB, TNFRSF25, WNT2B, SCG2, RPS23, PELP1, FXYD3, HMGCS2, ANK1, EPHX2, ST6GAL1, VPS11,
PIK3CG, COL3A1, MRE11, NPPC, MRPS7, IFIH1, FMOD, EXTL3, YY1, JAK1, PRKAR1A, FOXM1, CPB1, OR51E1, XRCC1, HEXD, HCRT, FCAR, HAS3, KRT6B, GNG8, CD3D, MNT, SYNE2, GPR135,
DAG1, SCNN1A, FCER1A, PENK, HLA-DRB4, EVL, STOX2, ERVFRD-1, SLC27A4, PTGER1, SLC5A5, LRRC3B, SLC9A2, GCNT2, ITGAX, MSLN, TNFRSF6B, BARX1, IQGAP2, PRDX6, CD101, OLFM2, TMEM62, AKR1B10, KIR2DL3,
ZNF559, JPT1, MUTYH, TRIM5, SLC1A4, PHLDA1, LAIR2, LGR4, DCLK3, STAT5A, LBR, HPRT1, CTHRC1, SIM2, RHCE, STAT5B, REXO1L1P, CDKN2B, CDC25C, STAG2, PRSS21, ARSA, MED15, ID1, FXYD5,
KRT31, PTGIS, ERAP1, CCNG1, AOX1, IL27, CRNN, ATF6, SIX1, PSMD10, FOSB, IRF9, MIR187, AXIN1, BTLA, GJC1, RLN2, HLA-DQB3, TNFSF4, MB, KIR3DL2, CASP7, LDHB, GSS, USP12,
ITGB5, COL1A1, NTN1, AMH, ADH4, S100A5, MMP28, UGT2B4, STAM2, EFNB2, PARD6A, STX5, WRAP53, DR1, CTH, MX2, SOX10, PLXNB1, RAD51, RNF183, FASTKD1, DST, C1QTNF5, GOLPH3, EEF1A1,
IL17RC, PAK1, RAB11B, SRRM1, SLC12A1, AIM2, LHX2, KCNJ10, APEH, AURKB, CCR4, ARF3, ETV4, C19orf33, YES1, ZSWIM4, PTPRN2, TNFSF8, CRYAB, MYOD1, CDC25A, TAS2R40, NYNRIN, FUT1, HBG1,
LST1, HMGA1, SLFN12, SAPCD2, PLAC1, TRPV4, VAMP2, TCF3, CES1, FAM3D, IFNA21, IL33R, DIABLO, FCN2, SYMPK, CA4, ATP7A, DKK4, WARS1, IL10RB, PPP1R12A, PIK3CB, GATA2, PLSCR1, JCHAIN,
PTPRZ1, NOL3, ACSM3, GINS4, NHERF2, BMPR2, MACROH2A1, IFI27, ADO, IRS1, PPBP, ERN2, PDSS1, CNTLN, NTF4, AZU1, SGK1, A2M, WASHC4, MRPL4, CCNB2, DEFA1B, GPA33, ALDH1A2, ITPR3,
FFAR1, RAMP1, CYP26A1, GJA4, CD47, ATP2C1, CYP2C18, CPB2, NPEPPS, NDUFAB1, TRPV3, RTL8C, AMER1, LAMA5, F10, TPX2, RPS6KB1, TCF23, CRABP1, SERPINA3, NNMT, MALL, TEP1, XRCC6, CD8A,
LPP, RAB11FIP1, DUOXA2, TNFSF14, LAX1, FPGS, GNRHR2, ARTN, PFN4, SIRT1, FRZB, LONP1, PDZK1, HMGN1, RPL13A, IFNAR1, COL4A1, INSL5, ASIC1, CST6, CLIC1, HBE1, IRX1, PITX2, CLOCK,
ACE2, MYB, ITLN1, SORBS2, PGRMC2, CA5A, TRAPPC5, TLR10, LINC03124, XCR1, RAB43, TGFB1I1, TRIM50, TAS2R1, MORN2, RAB8A, DEFA1, TNFAIP3, POLL, DGAT1, ACP2, WNT6, CPA4, CXCR6, KISS1R,
CTNNA1, GAL3ST1, BMP1, XAF1, ARNT, HOXB7, NLRP7, SLC9A1, ACD, ALCAM, MBTPS1, NOL4, TYRO3, FBLIM1, ANGPT4, CD247, IFI44, COPB1, SLC9A5, RPL27, PFN1, TCEAL7, SRSF1, GPI, NPM1,
RHEX, MAD2L1, TOR4A, RLIG1, FAM171A1, P2RX1, MT1G, DSPP, FGF8, FCGR2B, SGPP1, HES1, GALNT5, PLXNA1, UPK1A, CGN, SLC26A4, ST3GAL1, FOXG1, TRPC1, CEBPB, FGFR4, OGFR, ASMT, ZMIZ1
